# Cancer cell, Brain, Diffuse Glioma

Organism: Homo sapiens
Source: CellMarker 2.0
Tissue: Brain
Condition: Diffuse Glioma

Marker genes (2):
- COL1A2 (collagen type I alpha 2 chain): experiment (PMID 34815785)
- SAMD9 (sterile alpha motif domain containing 9): experiment (PMID 34815785)

Cell Ontology: CL:0001064
Papers: Identification of three tumor antigens and immune subtypes for mRNA vaccine development in diffuse glioma. Theranostics 2021 (PMID 34815785)
